L-hydroxyproline transmembrane transporter activity
Mus musculus, Gene Ontology annotations

Enables the transfer of L-hydroxyproline from one side of a membrane to the other.

Identifier: GO:0034590
Parent terms: is a L-amino acid transmembrane transporter activity; is a modified amino acid transmembrane transporter activity
Aspect: molecular function
Evidence codes: IEA electronic annotation; ISO sequence orthology

Genes annotated directly (1):
- Slc1a4 (solute carrier family 1 (glutamate/neutral amino acid transporter), member 4): enables, IEA; ISO
